Autosomal isolated thrombocytopenia with normal platelets size
Homo sapiens, Orphanet rare diseases and associated genes

Identifier: ORPHA:168629
Parent terms: is a Hereditary isolated thrombocytopenia with normal platelets size

Associated genes (5):
- MASTL (microtubule associated serine/threonine kinase like): disease-causing germline mutation(s), PMID:12890928
- CYCS (cytochrome c, somatic): disease-causing germline mutation(s), PMID:18345000 PMID:24326104
- ANKRD26 (ankyrin repeat domain 26): disease-causing germline mutation(s), PMID:26175287
- IKZF5 (IKAROS family zinc finger 5): disease-causing germline mutation(s), PMID:31217188
- ETV6 (ETS variant transcription factor 6): disease-causing germline mutation(s), PMID:27365488
